Organism: Drosophila melanogaster
Source: Gene Ontology annotations
Aspect: molecular function
Evidence codes: IBA biological aspect of ancestor; IDA direct assay; IEA electronic annotation; ISS sequence or structural similarity

Genes annotated directly (5):
- U2af50 (U2 small nuclear riboprotein auxiliary factor 50): enables, IBA
- U2af38 (U2 small nuclear riboprotein auxiliary factor 38): enables, IBA
- CG3294 (uncharacterized protein): enables, ISS; IBA
- LS2 (Large Subunit 2): enables, IBA
- Slu7 (Slu7): enables, IEA; ISS; IBA

Complexes and other annotated entities (1):
- U2 small nuclear ribonucleoprotein auxiliary factor complex: enables, IDA PMID:9632785

GO term: pre-mRNA 3'-splice site binding
Binding to a pre-mRNA 3' splice site sequence.
Identifier: GO:0030628
Synonyms: pre-mRNA 3' splice site binding
Parent terms: is a pre-mRNA binding
